# junctional epidermolysis bullosa Herlitz type

Organism: Rattus norvegicus
Source: Rat Genome Database disease ontology annotations
Evidence codes: ISO sequence orthology; ISS sequence or structural similarity

A junctional epidermolysis bullosa characterized by autosomal recessive inheritance of severe blisters and extensive erosions, localized to the skin and mucous membranes, resulting in a failure to thrive and that has material basis in mutations in any 1 of the 3 genes encoding the subunits of laminin-5: LAMA3, LAMB3, and LAMC2. The Herlitz type is more severe than the related non-Herlitz type of junctional epidermolysis bullosa.

Genes annotated directly (5):
- Itga6 (integrin subunit alpha 6): ISS from MouseDO
- Lama3 (laminin subunit alpha 3): ISO from ClinVar PMID:10366601
- Lamb3 (laminin subunit beta 3): ISO from ClinVar PMID:10577906; ISS from MouseDO
- Lamc2 (laminin subunit gamma 2): ISO from ClinVar PMID:11231327; ISS from MouseDO
- Slc2a1 (solute carrier family 2 member 1): ISO from ClinVar PMID:20129935

Identifier: DOID:0060737
Synonyms: epidermolysis bullosa junctionalis, Herlitz type; Epidermolysis Bullosa Letali; epidermolysis bullosa letalis; Herlitz-Pearson-type epidermolysis bullosa; JEB-H; JEB-Herlitz type
Parent terms: is a autosomal recessive disease; is a junctional epidermolysis bullosa
Child terms with annotated genes: Junctional Epidermolysis Bullosa 1B, Severe (3); Junctional Epidermolysis Bullosa 2B, Severe (1); Junctional Epidermolysis Bullosa 3B, Severe (1)
